Disease: congenital nystagmus
Species: Mus musculus
Database: Alliance of Genome Resources disease annotations
Description: A pathologic nystagmus, present at birth, characterized by involuntary, rhythmic eye movements; oscillations are usually horizontal in direction.
Identifier: DOID:9649
Synonyms: infantile nystagmus
Parent terms: is a physical disorder; is a Infant, Newborn, Diseases; is a pathologic nystagmus
Child terms with annotated genes: spinocerebellar ataxia 27A (1); congenital nystagmus 1 (1); congenital nystagmus 6 (1); autosomal recessive congenital nystagmus (1); Foveal Hypoplasia (2)
Evidence codes: IEA electronic annotation; TAS traceable author statement

Associated genes (4):
- Myo7a (myosin VIIA): implicated via orthology, IEA based on MYO7A (Hsa)
- Pax6 (paired box 6): implicated via orthology, IEA based on PAX6 (Hsa)
- Ahr (aryl-hydrocarbon receptor): implicated, TAS (Ahr<tm1Yfk>) PMID:23301081 | implicated via orthology, IEA based on AHR (Hsa)
- Lhx2 (LIM homeobox protein 2): implicated via orthology, IEA based on lhx2b (Dre)

Further genes annotated to more specific terms (5):
- Fgf14 (fibroblast growth factor 14)
- Frmd7 (FERM domain containing 7)
- Gpr143 (G protein-coupled receptor 143)
- Robo1 (roundabout guidance receptor 1)
- Slc38a8 (solute carrier family 38, member 8)
